mature eight-cell ommatidial precursor cluster
Drosophila melanogaster, FlyBase phenotype annotations (phenotypic class, or the anatomical structure affected)

Ommatidial precursor cluster composed of eight future photoreceptors. The nuclei of R8, R2 and R5 are displaced basally compared to the immature eight cell precursor clusters, whereas R7's nucleus is still ascending. The bilateral symmetry of the ommatidium is prominent at this stage. The apical processes of the cells that will become the anterior and posterior cone cells occupy their definitive niches, contacting R2 and R5, respectively (Cohen, 1993).

Identifier: FBbt:00001773
Parent terms: is a ommatidial precursor cluster

Genes whose perturbation gives this phenotype (1):
- gish (gilgamesh): gish<e01759> (somatic clone) PMID:22391037
